Organism: Homo sapiens
Source: MSigDB 2026.2.Hs, Human Phenotype Ontology

Members (15):
HPS5 GATA1 GFI1B HPS4 LYST AP3B1 RUNX1 NBEAL2 SLC35A1 HPS6 HPS3 VPS33B VIPAS39 IKZF5 BLOC1S5

Set: HP_ABNORMAL_PLATELET_GRANULES
Abnormal platelet granules. An anomaly of alpha or dense granules or platelet lysosomes. [https://orcid.org/0000-0002-7744-1790, PMID:18041654]
Exact source: HP:0011883
